# kdm2a

Organism: Homo sapiens
Source: Harmonizome dataset GeneRIF Biological Term Annotations
Set type: biological term
Association: gene-biological term associations from literature-supported statements describing functions of genes
Measurement: association by literature curation

lysine (K)-specific demethylase 2A. This gene encodes a member of the F-box protein family which is characterized by an approximately 40 amino acid motif, the F-box. The F-box proteins constitute one of the four subunits of ubiquitin protein ligase complex called SCFs (SKP1-cullin-F-box), which function in phosphorylation-dependent ubiquitination. The F-box proteins are divided into 3 classes: Fbws containing WD-40 domains, Fbls containing leucine-rich repeats, and Fbxs containing either different protein-protein interaction modules or no recognizable motifs. The protein encoded by this gene belongs to the Fbls class and, in addition to an F-box, contains at least six highly degenerated leucine-rich repeats. This family member plays a role in epigenetic silencing. It nucleates at CpG islands and specifically demethylates both mono- and di-methylated lysine-36 of histone H3. Alternative splicing results in multiple transcript variants. [provided by RefSeq, Jan 2012] (NCBI Entrez Gene Database, 22992)

Genes (5):
CDKN1B, CDKN2B, E2F1, HDAC3, KDM2A
